GO term: L-ornithine biosynthetic process
Species: Nakaseomyces glabratus CBS 138
Database: Gene Ontology annotations
Description: The chemical reactions and pathways resulting in the formation of ornithine, an amino acid only rarely found in proteins, but which is important in living organisms as an intermediate in the reactions of the urea cycle and in arginine biosynthesis.
Identifier: GO:0006592
Synonyms: ornithine anabolism; ornithine biosynthesis; ornithine formation; ornithine synthesis
Parent terms: is a ornithine metabolic process; is a amino acid biosynthetic process; is a non-proteinogenic amino acid biosynthetic process
Aspect: biological process
Evidence codes: IEA electronic annotation

Genes annotated directly (1):
- ARG8 (acetylornithine transaminase): acts upstream of or within, IEA
